Organism: Rattus norvegicus
Source: Gene Ontology annotations
Aspect: molecular function
Evidence codes: IEA electronic annotation; ISO sequence orthology

Genes annotated directly (2):
- Uap1l2 (UDP-N-acetylglucosamine pyrophosphorylase 1 like 2): enables, IEA
- Uap1 (UDP-N-acetylglucosamine pyrophosphorylase 1): enables, IEA; ISO

GO term: UDP-N-acetylgalactosamine diphosphorylase activity
Catalysis of the reaction: UTP + N-acetyl-alpha-D-galactosamine 1-phosphate = diphosphate + UDP-N-acetyl-D-galactosamine.
Identifier: GO:0052630
Synonyms: N-acetylgalactosamine 1-phosphate uridylyltransferase; N-acetylgalactosamine-1-phosphate uridyltransferase activity; UDP-acetylgalactosamine pyrophosphorylase activity; UDP-GalNAc pyrophosphorylase activity; UDP-N-acetylgalactosamine pyrophosphorylase activity; uridine diphosphate-N-acetylgalactosamine pyrophosphorylase activity
Parent terms: is a uridylyltransferase activity
